# MP_HEPATIC_STEATOSIS

Organism: Mus musculus
Source: MSigDB 2026.2.Mm, Mammalian Phenotype Ontology

an accumulation of fat deposits in the liver

Members (236):
Bco1 Pnpla3 Tnf Lztfl1 Mttp Ebf1 Bag3 Cpt1c Prlh Sod1 Slc22a5 Tlr5 Macroh2a1 Fdx2 Hsd11b1 Pck1 Rtn4rl1 Gnmt Atf6 Ptger4 Lrp6 Wdr11 Acadm Acox1 Abcg2
Gk Pzp Clock Slc25a17 Txnip Pank1 Bbs2 Hnf1a Kbtbd2 Pitx3 Uros Adcyap1 Hsd17b13 Adk Nmu Osmr Dnajc7 Lgals3 Adck2 Slc5a10 Pex11a Fgf21 Acsm3 Ppargc1a Opa3
Zfp871 Bbs4 Enpp6 Acad8 Lpin1 Alms1 Hadhb Nr1h4 Golm1 Ptcd1 Steap4 C1qtnf9 Mgat4a Tm6sf2 Epm2aip1 Pex2 Mss51 Mthfr Rbl1 Iars1 Sod2 Lepr Lmna Atp10a Igf2bp1
Agpat2 Nwd1 Hprt1 Acads Zfp14 Npc1 Acadl Cavin3 Plaat3 Pla2g15 Igfbp1 Fgl1 Pla2g12b Fdx1 Krt18 Hnf4a Cdkn1a Prox1 Gck Helz2 Gpr45 Sart1 Neil1 C3 Trp53inp1
Cyp19a1 Leap2 Lep Pex13 Kmt2b Sesn2 Acadvl Bcs1l Pemt Nlrp3 Nadk2 Abcg1 Epm2a Bhmt Akr1b7 Pik3c2g Gpx7 Oca2 Lta Elovl5 Abca1 Brd2 Ahr G6pc1 Hint2
Kit Mrps34 Ins2 Ces1g Hmgcs2 Atxn2 Tub Cbs Ppara Mc4r Prkag2 Tysnd1 Ppargc1b Bscl2 Trp53 Kdm3a Pex7 Vhl Cebpa Nos3 Mat1a Slc25a13 Pcca Fstl3 Phyh
Aldh1l2 Cspg4 Iigp1c Pou3f2 Lcn2 Sugct Ffar4 Wdfy2 Nucks1 Sln Tiparp Nr1h3 Gna11 Amfr Apob Mir122 Letmd1 Bco2 Apc Neu2 Snap25 Lipa Pnpla2 Mrap2 Hadha
C5ar2 Npy5r Cthrc1 Gstz1 Ddit3 Samd4 Pex1 Man2c1 Decr1 Sirt7 Ercc1 Pgrmc1 Lactb2 Npy6r Gm26330 Sirpa Enho Abhd5 Ldlr Gucy2c Mmut Sirt3 Kif12 Orm2 Tlr2
Cyp2e1 C1qtnf1 Terf2ip Insr Sidt2 Krt8 C2cd5 Trim37 Ncoa5 Sec61a1 Smg1 Pparg Pitpna Por Nfe2l2 Elovl6 Scg5 Fdxr Them5 Oma1 Dlk1 Fhip2b mt-Tl1 Aldob Slc2a4
Serpinc1 Socs1 Arnt2 Lexis1 Npbwr1 Gprc6a Agpat5 Gt(ROSA)26Sor Lipi Rgn Brip1

Exact source: MP:0002628
